GO term: RNA helicase activity
Species: Pseudomonas aeruginosa PAO1
Database: Gene Ontology annotations
Description: Unwinding of an RNA helix, driven by ATP hydrolysis.
Identifier: GO:0003724
Synonyms: ATP-dependent RNA helicase activity
Parent terms: is a helicase activity; is a ATP-dependent activity, acting on RNA; is a catalytic activity, acting on RNA
Aspect: molecular function
Evidence codes: IBA biological aspect of ancestor; IEA electronic annotation

Genes annotated directly (1):
- PA3297 (ATP-dependent helicase): enables, IEA

Genes annotated directly: enables, IEA; IBA (6):
dbpA, PA0428, PA2840, PA3466, PA3950, rhl
